Organism: Canis lupus familiaris
Source: Gene Ontology annotations
Aspect: molecular function
Evidence codes: IBA biological aspect of ancestor; IEA electronic annotation

Genes annotated directly (1):
- LIPT1: enables, IBA; IEA

GO term: lipoyltransferase activity
Catalysis of the reaction: (R)-lipoyl-5'-AMP + L-lysyl-[lipoyl-carrier protein] = (R)-N6-lipoyl-L-lysyl-[lipoyl-carrier protein] + AMP + 2 H+.
Identifier: GO:0017118
Parent terms: is a acyltransferase activity, transferring groups other than amino-acyl groups
